CSF1R messenger RNA (CSF1R mRNA)
Therapeutic Target Database, literature-reported target

Gene: CSF1R
Synonyms: Proto-oncogene c-Fms (mRNA); M-CSF-R (mRNA); FMS (mRNA); CSF-1R (mRNA); CSF-1-R (mRNA); CSF-1 receptor (mRNA); CD115 (mRNA)
Class: mRNA target
EC number: EC 2.7.10.1
Function: Promotes the release of proinflammatory chemokines in response to IL34 and CSF1, and thereby plays an important role in innate immunity and in inflammatory processes. Plays an important role in the regulation of osteoclast proliferation and differentiation, the regulation of bone resorption, and is required for normal bone and tooth development. Required for normal male and female fertility, and for normal development of milk ducts and acinar structures in the mammary gland during pregnancy. Promotes reorganization of the actin cytoskeleton, regulates formation of membrane ruffles, cell adhesion and cell migration, and promotes cancer cell invasion. Activates several signaling pathways in response to ligand binding. Phosphorylates PIK3R1, PLCG2, GRB2, SLA2 and CBL. Activation of PLCG2 leads to the production of the cellular signaling molecules diacylglycerol and inositol 1,4,5-trisphosphate, that then lead to the activation of protein kinase C family members, especially PRKCD. Phosphorylation of PIK3R1, the regulatory subunit of phosphatidylinositol 3-kinase, leads to activation of the AKT1 signaling pathway. Activated CSF1R also mediates activation of the MAP kinases MAPK1/ERK2 and/or MAPK3/ERK1, and of the SRC family kinases SRC, FYN and YES1. Activated CSF1R transmits signals both via proteins that directly interact with phosphorylated tyrosine residues in its intracellular domain, or via adapter proteins, such as GRB2. Promotes activation of STAT family members STAT3, STAT5A and/or STAT5B. Promotes tyrosine phosphorylation of SHC1 and INPP5D/SHIP-1. Receptor signaling is down-regulated by protein phosphatases, such as INPP5D/SHIP-1, that dephosphorylate the receptor and its downstream effectors, and by rapid internalization of the activated receptor. Tyrosine-protein kinase that acts as cell-surface receptor for CSF1 and IL34 and plays an essential role in the regulation of survival, proliferation and differentiation of hematopoietic precursor cells, especially mononuclear phagocytes, such as macrophages and monocytes.

Drugs by highest clinical status
Investigative: GW-2580 (inhibitor); Ki-20227 (inhibitor); GTP-14564 (inhibitor); JNJ-28312141 (inhibitor)
